RPL21P16 (Homo sapiens): relations recorded in curated interaction databases

RPL21P16 interacts with CAND1 (BioGRID) [PMID 21145461]; COPS5 (BioGRID) [PMID 21145461]; CUL1 (BioGRID) [PMID 21145461]; CUL2 (BioGRID) [PMID 21145461]; CUL3 (BioGRID) [PMID 21145461]; CUL4B (BioGRID) [PMID 21145461]; CUL5 (BioGRID) [PMID 21145461].